GO term: uracil DNA N-glycosylase activity
Species: Rattus norvegicus
Database: Gene Ontology annotations
Description: Catalysis of the cleavage of the N-C1' glycosidic bond between the damaged DNA base and the deoxyribose sugar, releasing a free base and leaving an apyrimidinic (AP) site. Enzymes with this activity recognize and remove uracil bases in DNA that result from the deamination of cytosine or the misincorporation of dUTP opposite an adenine.
Identifier: GO:0004844
Synonyms: uracil-DNA glycosylase activity
Parent terms: is a deaminated base DNA N-glycosylase activity
Child terms with annotated genes: single-strand selective uracil DNA N-glycosylase activity (1); G/U mismatch-specific uracil-DNA glycosylase activity (1)
Aspect: molecular function
Evidence codes: IBA biological aspect of ancestor; IDA direct assay; IEA electronic annotation; ISO sequence orthology

Genes annotated directly (3):
- Smug1 (single-strand-selective monofunctional uracil-DNA glycosylase 1): enables, IDA PMID:12718542; IDA PMID:12718543; ISO
- Tdg (thymine-DNA glycosylase): enables, ISO
- Ung (uracil-DNA glycosylase): enables, IDA PMID:11292851; IDA PMID:12167490; IEA; IBA; 1 more
